serine binding
Sus scrofa, Gene Ontology annotations

Binding to 2-amino-3-hydroxypropanoic acid.

Identifier: GO:0070905
Synonyms: Ser binding
Parent terms: is a amino acid binding; is a carboxylic acid binding; is a cation binding
Aspect: molecular function
Evidence codes: IEA electronic annotation

Genes annotated directly (1):
- THNSL2 (threonine synthase like 2): enables, IEA
